# ARID3C (AT-rich interaction domain 3C)

Organism: Homo sapiens
Source: ChEA3 tissue library, breast
Content: genes co-expressed with the factor in samples of this tissue

Co-expressed genes (300):
RP11-80I15.1, CTC-457E21.7, RP11-48B3.2, ZNF123P, MTCO1P49, ASS1P11, OR52B3P, RP11-572H4.1, RP11-678D18.1, MTND2P7, CTD-2057J6.1, VSIG8, CLDND2, NENFP1, COPS5P1, AC073143.1, RP11-413E6.2, RP11-63E5.1, OR2F2, AC139712.2, RP11-577N1.2, RP11-434J24.2, RP11-14C10.2, RP11-12D5.2, GAL3ST3,
HNRNPABP1, CICP8, RPS6P12, OR4K1, JKAMPP1, PHB1P17, RP11-79L9.2, AF241726.2, RP11-655M14.14, FAM90A8, RP11-540B6.2, ARL13A, TRPC5, RP3-378P9.1, OR4A11P, CTD-2355J17.2, RP11-622C24.1, WFDC1, RP3-380C13.2, SIGLECL1, RP11-170N16.1, SOD1P2, KCNJ13, RP11-123C5.5, RP11-83M16.1,
AC006133.7, IGHVII-65-1, RP11-114M5.3, RPL35AP, FAM90A25P, RPL7P46, RP11-366M4.17, LLNLR-271C9.1, ALPG, RP11-748L13.2, PLCE1P1, RP11-598O8.1, SLC39A2, RHOXF2B, POU3F4, RP11-19P22.7, AVPR1B, AZGP1P2, LDLRAD1, TEX38, TCP10L2, ACTRT2, EIF4A2P5, RP3-378P9.2, NPRL2,
CH25H, PRSS54, RP11-107P7.1, ITK, NPHS2, RSL24D1P5, GAS2L1P2, OR55B1P, SETP6, IGKV2D-19, PRDX3P1, FAM47DP, SETP20, RP11-435I3.1, C16orf46, DNAJB5, RPL23AP34, ST13P10, SNX29P1, CFAP73, CTC-360J11.4, EPO, CDC42P4, TATDN2, ST13P12,
PYHIN5P, PARP12, TCP10L, ARIH2, FOXD4L3, SLC22A24, RP11-435F13.2, ZNF80, RPL35AP3, TEX13C, TRAV17, RP11-11M20.2, U82671.8, RP11-308D16.1, OR5W2, RP4-663N10.2, RP11-66C24.1, AC096579.13, KRTAP5-6, AC127383.1, ZNF575, SLC5A9, TCEA1P1, RP11-476I15.6, RP11-1O7.1,
SMTNL2, RPS8P3, OPN1MW, RP11-640I15.2, SLITRK1, RP11-823P9.3, RP11-597A11.4, RPL12P8, KRT82, IGHVII-49-1, PSMA2P1, RP11-456J20.2, AC005229.7, CINP, NOA1, NPIPA5, MRPS36P5, CTC-303L1.1, OLIG2, RP11-180P8.5, RP11-490K7.4, DIS3L2P1, OR56A5, RP11-218D6.3, RPL21P6,
CH507-236L23.4, CCNY, DPRXP4, PTPRH, KB-1683C8.1, RP11-114M5.1, RP11-39H3.1, EMC9, OR10A6, FP325331.1, GXYLT1P1, OR1J4, PPP1R2P6, TTC16, RP11-142L1.3, CYCSP20, ZNF965P, ABCB11, AC008427.2, RPL31P41, OR1D2, MRPL2P1, STX8, TBX20, AC018463.5,
OR5G5P, MRPL2, OR10S1, GAPDHP15, TTC29, ZSWIM5P2, CTC-471J1.10, RP11-269M20.1, CHD5, RP11-347H15.5, PRAMEF34P, TRBV9, AXDND1, FAM90A28P, DIRC3, RP11-757O6.7, GH2, RP11-548K12.5, RP11-160C18.2, RPS6P25, MARK2P10, BMS1P16, RP11-93O14.1, TIGD6, RP11-690C23.3,
SV2C, TCEAL7, RP11-440I14.4, KRABD2, URGCP-MRPS24, CNTN2, OR4C7P, ACOXL, RPL7L1P13, RP1-161C16.1, ZIK1, EEF1GP5, OR5H3P, STYXL2, NFX1, FBXL9P, HIGD1B, TRIM21, RPLP1P6, BUB3P1, CTBP2P1, RP11-114H7.2, PPIP5K1, HOXD3, KATNBL1P4,
PLCZ1, GAPDHP14, SNHG28, FMO11P, RP11-486A14.1, RP11-501C14.7, MS4A4E, THSD7A, WBP11P1, RP11-690C23.5, FUT2BP, PCDHB11, SLAMF7, IGKV1D-17, DRGX, AC002519.6, FBXO16, KCNIP3, CTC-235G5.2, RP11-120J4.1, TMEM239, UBE2MP1, MAP6, TOMM22, SYNE1,
RPEP1, RP11-8J23.1, IL36B, RP11-58A17.2, CYP2W1, NRTN, OR5W1P, RPL5P9, RP1-8B22.2, BACC1, FRG2, AP000949.1, RPL7AP7, RPL8P2, RP1-202I21.3, HUNK, CLEC20A, AC005336.5, RP11-536C10.10, RP11-114H24.2, AC097711.1, TRPT1, HCK, CTD-3233P19.7, CNPY1,
RP11-357G3.2, RP11-290I21.2, GEMIN8P4, FAM90A20, NF1P9, AC104306.1, CHCHD3P1, RDH8, GPR142, AC079250.1, MTND1P6, ENPP7P1, MTCO1P39, RBM14-RBM4, OR13D3P, LSG1, CDRT15L2, OR5M9, AC244489.1, RPL35P5, KRTAP10-4, STX18, KIAA2012, DLEC1P1, RP11-186O14.7
